Organism: Mus musculus
Source: MSigDB 2026.2.Mm, GO biological process

Members (484):
F2, Atp2a2, Hrc, Casr, Grin3b, Itpr1, Il13, Plcb2, Edn1, Cherp, Prkd1, Pkd1l3, Fcrl5, Scn11a, G6pdx, Cdk5, Grxcr1, Homer3, Camk2b, Cacna1a, Rapgef3, Tspo, Slc24a3, Gnai2, Ramp1,
Zmpste24, Trpc2, Ccr7, Ramp3, P2rx6, Trpv2, Lgals3, Cacng6, Ucn, Jph4, Gp1bb, Cxcl12, Gpr39, Ccn2, Stc2, Gstm7, Vmn2r20, Sec61a1, Bmp4, Coro1a, Jph3, Bhlha15, Nfatc3, Xcl1, Nos1,
Slc35g1, Pde4d, Trpa1, Itpripl1, Plcl2, Vmn2r56, Htr3b, Plch2, Cd84, Vdr, Ccr1, Trpm8, Trpv3, Ednrb, Trpc6, Fmr1, Prnp, Gimap5, Ppp3ca, Chrnb4, Glp1r, Akt1, Diaph1, Anxa6, Akap6,
Chrnd, Bdkrb1, Bcl2, Micu2, Itpr2, P2rx2, Grin2a, Cacna1e, Ramp2, Ubqln1, Gja4, Fbxo11, Camk2a, Atp2a1, Ptgs2, Ctnnb1, Orai1, Ccl8, Cysltr1, Micu1, Cacna1h, Trpv4, Ccl3, Ppp3cc, Slc24a1,
Cracr2b, Vmn2r24, Crh, Plp1, Ccl5, Epo, Slc30a1, Chrna6, Atp2b3, Mcub, Ccl2, Asic1, Faim2, Cacna1d, Ncs1, Gp5, Ubr3, Agt, Cacna1g, Pdgfb, Gimap3, Vmn2r22, App, Nol3, Chrna7,
Gjc2, F2rl3, Selenok, Gp9, Chd7, Sri, Cabp1, Pde4b, Atp2b1, Ccr5, Slc25a23, Pdgfrb, Tpcn2, Trpm6, Letm2, Grin1, Cacna1s, P2rx1, P2rx3, Pml, Ucp2, Serpine1, Adrb1, Cachd1, Ptpn6,
Slc24a4, Cxcl10, Htr2b, Lhcgr, Sumo1, Drd2, Cyba, Trpm7, Tmc2, Rgs4, Zfas1, Cacna1f, Ptpn22, Gsto1, Ms4a2, Lpar3, Ywhae, Chrnb1, Plcb1, Tspan13, Htr2c, Ace, Htr3a, Cyp27b1, Wfs1,
Cnga1, Hspa9, Pacsin3, Selenon, Itpr3, Trpc7, Tmbim4, Slc8b1, Flna, Grm7, Atp2c2, Gas6, Lyn, Stimate, Cacng8, Slc24a5, Slc8a3, Pln, Anxa5, Pkd2, Kcnk16, Icam1, Strit1, Cnga2, Kcnj8,
Spg7, Pdpk1, Aqp2, Tmem165, Slc30a10, Rgs9, Catsper4, Tspan18, Cdh23, Fasl, Aplnr, Ffar1, Adora2a, Grin2d, Atp1b1, Rhoa, Opa1, Trpc3, Micu3, Tmbim1, Plpp4, Lilra5, Cybc1, Camk2d, Bin1,
Cx3cl1, Cacnb1, Dspp, Plcb3, Tmem65, Grm6, Capn3, Slc8a1, Adrb2, Pkd2l1, Catsper2, Cacna2d4, Tmc1, Chrna1, Trpv5, Smdt1, Wnk3, Chrna3, Tmem37, Calhm1, Epb41, Gcg, Atp1a2, Kcnn4, Trpm1,
Itgb3, Il16, Cacna1c, Best1, Cacna1i, Gck, Panx1, Htr2a, Pkd1l2, Ryr2, Tlr9, Dnm1l, Atg5, Atp2a3, Cask, Catsper1, Cacng7, Atp2c1, Cacng2, Wnt3a, P2ry6, Calcrl, Bak1, Chrne, Ankrd22,
Hcrt, Epm2a, Srl, Grin2c, Jsrp1, Stim1, Vmn2r23, Slc25a25, Sestd1, Casq2, Ccl21b, Asph, Mcu, Ano6, Vmn2r81, Creb3, Adcyap1r1, Vmn2r55, Cacnb3, Ms4a1, Chrna2, Camk2g, Itgav, Bax, Plcg2,
Dhrs7c, Fgf2, Dmd, Cemip, Prkce, Slc24a2, Dysf, Tmem38a, Pkd1l1, Ppp3cb, Nfatc1, Tmco1, P2rx5, Maip1, C2cd6, Cnga4, Cxcl9, Tmx1, Orai3, Panx3, P2rx7, Grin2b, Rcvrn, Cngb1, Jak3,
Ednra, P2ry12, Crhr2, Ryr1, Ghitm, Egf, Fyn, Mylk, Trpc5, Arrb2, Calca, Cd19, Snca, Stim2, Gpm6a, Catsper3, Lck, Saraf, Hrh1, Ano9, Plcg1, Rem1, Abl1, Gper1, Cacna1b,
Nos3, Pawr, Casq1, Ibtk, Cxcr4, Chrna4, Vmn2r19, Pkd2l2, Trpv6, Trpm2, Trpv1, Spink1, Isl1, Usp2, Arln, Akap5, Cacna2d2, Pkdrej, Vmn2r80, Mchr1, P2rx4, Cracr2a, Mcoln1, Homer2, Erln,
Ptprc, Cbarp, Eppin, F2r, Cacnb2, Fkbp1b, Mrln, Tmbim6, Chrnb3, Mcur1, Hes1, Gramd2a, Cxcr3, Plcl1, Ngf, Atp13a4, Drd1, Atp2b2, Npsr1, Calm2, Ptger3, Ptk2b, Spg11, Calm1, Ahr,
Grin3a, Cacng3, Thy1, Cacng5, Efhb, Ero1a, Trdn, Gp1ba, Tgfb1, Cd4, Psen1, Plce1, Trpc1, Ccr1l1, Grina, Gja1, Oprm1, Cckar, Cacna2d1, Chrng, Slc8a2, Cacng4, G6pd2, Orai2, Stc1,
Letm1, Vmn2r54, Afg3l2, Atp2b4, Pkd1, Tmem38b, Trpm3, Fkbp1a, Ryr3, Chrna5, Nalcn, Mettl21c, Ptgdr2, Ubash3b, Clec4b1, Oprl1, Gnao1, Vmn2r21, Cav1, Prkcb, Pik3cg, Calhm2, Ntsr1, Cav3, Vmn2r53,
Gpr35, Trpm4, Cacna2d3, Chrnb2, Lime1, Xcr1, Cacng1, Tgfb2, Oga, Ank2, Vdac1, Sln, Calm3, Agtr1a, Ddit3, Psen2, Inpp5k, Igf1, Ppp3r1, Homer1, Chrna9, Ccl21a, Ppp3r2, Plch1, Calml3,
Plcz1, Map3k7, Nppa, Trpc4, Oprd1, Myb, Ccl19, Cldn16, Cacnb4

Set: GOBP_CALCIUM_ION_TRANSPORT
calcium ion transport
Exact source: GO:0006816
